Hepatic Oval Stem cell - Liver
Homo sapiens, Enrichr library HuBMAP ASCTplusB augmented 2022

Set type: marker genes of a cell type
Resource: https://hubmapconsortium.github.io/ccf-asct-reporter/

Genes (105):
- NHSL3 (NHS like 3)
- RP5-1187M17.10
- FAM228B (family with sequence similarity 228 member B)
- UNC5C (unc-5 netrin receptor C)
- CDH11 (cadherin 11)
- RCC2 (regulator of chromosome condensation 2)
- FAM227A (family with sequence similarity 227 member A)
- TRIP10 (thyroid hormone receptor interactor 10)
- FAM3B (FAM3 metabolism regulating signaling molecule B)
- INTU (inturned planar cell polarity protein)
- RAB11FIP4 (RAB11 family interacting protein 4)
- ZNF37BP (zinc finger protein 37B, pseudogene)
- ADAMTSL1 (ADAMTS like 1)
- HOXB3 (homeobox B3)
- ZNRF3 (zinc and ring finger 3)
- ACVRL1 (activin A receptor like type 1)
- PIGS (phosphatidylinositol glycan anchor biosynthesis class S)
- GYPC (glycophorin C (Gerbich blood group))
- ZMYND8 (zinc finger MYND-type containing 8)
- SGIP1 (SH3GL interacting endocytic adaptor 1)
- CD34 (CD34 molecule)
- CALHM5 (calcium homeostasis modulator family member 5)
- KIT (KIT proto-oncogene, receptor tyrosine kinase)
- WNK2 (WNK lysine deficient protein kinase 2)
- TSHZ3 (teashirt zinc finger homeobox 3)
- ZNF496 (zinc finger protein 496)
- RP11-124L9.2
- LHFPL6 (LHFPL tetraspan subfamily member 6)
- ANXA3 (annexin A3)
- EPCAM (epithelial cell adhesion molecule)
- PLVAP (plasmalemma vesicle associated protein)
- PROM1 (prominin 1)
- AC027612.6
- OPHN1 (oligophrenin 1)
- SH3YL1 (SH3 and SYLF domain containing 1)
- ENC1 (ectodermal-neural cortex 1)
- CCDC122 (coiled-coil domain containing 122)
- SGCD (sarcoglycan delta)
- EDNRA (endothelin receptor type A)
- PCDH18 (protocadherin 18)
- MACROH2A2 (macroH2A.2 histone)
- ITM2C (integral membrane protein 2C)
- ZNF521 (zinc finger protein 521)
- FRAS1 (Fraser extracellular matrix complex subunit 1)
- RCAN3 (regulator of calcineurin 3)
- NOL4L (nucleolar protein 4 like)
- LGR5 (leucine rich repeat containing G protein-coupled receptor 5)
- RABL6 (RAB, member RAS oncogene family like 6)
- TMEM51 (transmembrane protein 51)
- KIAA1328 (KIAA1328)
- PLEKHH1 (pleckstrin homology, MyTH4 and FERM domain containing H1)
- ITGBL1 (integrin subunit beta like 1)
- PCGF2 (polycomb group ring finger 2)
- LRRC1 (leucine rich repeat containing 1)
- ADAMTS5 (ADAM metallopeptidase with thrombospondin type 1 motif 5)
- KPNA5 (karyopherin subunit alpha 5)
- SULF1 (sulfatase 1)
- FBLIM1 (filamin binding LIM protein 1)
- THY1 (Thy-1 cell surface antigen)
- FBXL7 (F-box and leucine rich repeat protein 7)
- JAG1 (jagged canonical Notch ligand 1)
- RHOJ (ras homolog family member J)
- PPP1R9A (protein phosphatase 1 regulatory subunit 9A)
- SLIT3 (slit guidance ligand 3)
- ZNF519 (zinc finger protein 519)
- PLEKHB1 (pleckstrin homology domain containing B1)
- TRNP1 (TMF1 regulated nuclear protein 1)
- CCDC30 (coiled-coil domain containing 30)
- ZNF431 (zinc finger protein 431)
- CORO2A (coronin 2A)
- ASTN2 (astrotactin 2)
- DCDC2 (doublecortin domain containing 2)
- TTLL4 (tubulin tyrosine ligase like 4)
- MGP (matrix Gla protein)
- WDPCP (WD repeat containing planar cell polarity effector)
- POSTN (periostin)
- TMEM98 (transmembrane protein 98)
- FMNL2 (formin like 2)
- MTA3 (metastasis associated 1 family member 3)
- PRKG1 (protein kinase cGMP-dependent 1)
- ZNF506 (zinc finger protein 506)
- PAMR1 (peptidase domain containing associated with muscle regeneration 1)
- MAPK10 (mitogen-activated protein kinase 10)
- MYRF (myelin regulatory factor)
- RHBDF1 (rhomboid 5 homolog 1)
- IRAG1 (inositol 1,4,5-triphosphate receptor associated 1)
- SPRY1 (sprouty RTK signaling antagonist 1)
- STX3 (syntaxin 3)
- SOX9 (SRY-box transcription factor 9)
- HOXB2 (homeobox B2)
- EPHA3 (EPH receptor A3)
- CACNA1C (calcium voltage-gated channel subunit alpha1 C)
- ANKRD36 (ankyrin repeat domain 36)
- MARCKSL1 (MARCKS like 1)
- DLG5 (discs large MAGUK scaffold protein 5)
- PLAGL2 (PLAG1 like zinc finger 2)
- FGFR3 (fibroblast growth factor receptor 3)
- NPNT (nephronectin)
- SYNJ2 (synaptojanin 2)
- IFT52 (intraflagellar transport 52)
- PCDHA4 (protocadherin alpha 4)
- DACT1 (dishevelled binding antagonist of beta catenin 1)
- CYTH2 (cytohesin 2)
- CNRIP1 (cannabinoid receptor interacting protein 1)
- CDS1 (CDP-diacylglycerol synthase 1)
